# tankyrase

Organism: Homo sapiens
Source: Harmonizome dataset GeneRIF Biological Term Annotations
Set type: biological term
Association: gene-biological term associations from literature-supported statements describing functions of genes
Measurement: association by literature curation

Genes (13):
- RNF146 (ring finger protein 146)
- GMDS (GDP-mannose 4,6-dehydratase)
- TERT (telomerase reverse transcriptase)
- AXIN2 (axin 2)
- CNOT12 (CCR4-NOT transcription complex subunit 12)
- AXIN1 (axin 1)
- TERF1 (telomeric repeat binding factor 1)
- TNKS (tankyrase)
- PRKDC (protein kinase, DNA-activated, catalytic subunit)
- MCL1 (MCL1 apoptosis regulator, BCL2 family member)
- CPAP (centrosome assembly and centriole elongation protein)
- PARP3 (poly(ADP-ribose) polymerase family member 3)
- TNKS2 (tankyrase 2)
